WP_RNA_POLYMERASE_II_TRANSCRIPTION_THE_PREINITIATION_COMPLEX
Homo sapiens, MSigDB 2026.2.Hs, WikiPathways

RNA polymerase II transcription the preinitiation complex

Exact source: WP5563

Members (69):
POLR2K, MED25, POLR2B, POLR2J, NELFA, TAF8, POLR2A, CTDP1, ERCC3, MED18, MED27, POLR2H, GTF2F1, TAF11, TAF1, MED23, GTF2B, MED28, MED8, TAF6, GTF2A1, NELFB, TAF7, TAF9, THRA,
TAF3, POLR2I, TAF13, TBP, TAF10, GTF2E2, MED29, ELK1, POLR2C, MED24, NELFCD, CDK8, POLR2L, NELFE, MED6, MED17, MED30, MED21, TAF5, MED22, TAF4, MED10, MED19, MED15, MED16,
MED1, TAF12, MED11, POLR2M, MED13, MED7, MED9, MED4, POLR2F, MED26, POLR2D, MED14, CCNC, MED12, POLR2E, POLR2G, MED31, TAF2, MED20
